GO term: positive regulation of microglia differentiation
Species: Rattus norvegicus
Database: Gene Ontology annotations
Description: Any process that activates, maintains or increases the frequency, rate or extent of microglia differentiation, the process in which a relatively unspecialized cell acquires specialized features of a microglial cell.
Identifier: GO:0014008
Synonyms: positive regulation of microglial cell differentiation; up regulation of microglia differentiation; up-regulation of microglia differentiation; upregulation of microglia differentiation
Parent terms: is a regulation of microglia differentiation; is a positive regulation of macrophage differentiation; is a positive regulation of glial cell differentiation
Regulates: positively regulates microglia differentiation
Aspect: biological process
Evidence codes: IEA electronic annotation; ISO sequence orthology; ISS sequence or structural similarity

Genes annotated directly (1):
- Tgfb1 (transforming growth factor, beta 1): involved in, ISS; IEA; ISO
